GO term: pattern recognition receptor signaling pathway
Species: Arabidopsis thaliana
Database: Gene Ontology annotations
Description: The series of molecular signals initiated by a ligand binding to a pattern recognition receptor (PRR), and ending with the regulation of a downstream cellular process, e.g. transcription. PRRs bind pathogen-associated molecular pattern (PAMPs), structures conserved among microbial species, or damage-associated molecular pattern (DAMPs), endogenous molecules released from damaged cells.
Identifier: GO:0002221
Synonyms: pathogen receptor signaling pathway; pathogen receptor signalling pathway; PRR signaling pathway
Parent terms: is a innate immune response-activating signaling pathway
Child terms with annotated genes: cell surface pattern recognition receptor signaling pathway (2); pathogen-associated molecular pattern receptor signaling pathway (9)
Aspect: biological process
Evidence codes: IBA biological aspect of ancestor; IDA direct assay; IEA electronic annotation; IEP expression pattern; IGI genetic interaction; IMP mutant phenotype

Genes annotated directly (19):
- MAP3KA (mitogen-activated protein kinase kinase kinase 3): acts upstream of or within, IGI with MAPKKK5 PMID:29871986
- IDD4 (indeterminate(ID)-domain 4): acts upstream of or within, IMP PMID:30677094
- LECRKA4.1 (lectin receptor kinase a4.1): acts upstream of or within, IMP PMID:22427336
- AT3G09830 (Protein kinase superfamily protein): acts upstream of or within, IMP PMID:25711411; IMP PMID:27208222 | involved in, IBA; IEA
- AT5G15080 (Protein kinase superfamily protein): involved in, IDA PMID:29907700; IBA
- PRXCB (peroxidase CB): acts upstream of or within, IMP PMID:22247251
- PBS1 (Protein kinase superfamily protein): involved in, IMP PMID:20413097; IBA
- AT1G06135 (uncharacterized protein): involved in, IMP PMID:35508659
- AT3G28690 (Protein kinase superfamily protein): involved in, IDA PMID:29907700; IBA
- AT3G01300 (Protein kinase superfamily protein): involved in, IDA PMID:29907700; IBA
- MAPKKK5 (mitogen-activated protein kinase kinase kinase 5): acts upstream of or within, IGI with MAP3KA PMID:29871986
- AT2G31345 (uncharacterized protein): involved in, IMP PMID:35508659
- BIK1 (botrytis-induced kinase1): acts upstream of or within, IMP PMID:21862710 | involved in, IMP; IBA
- SDF2 (stromal cell-derived factor 2-like protein precursor): acts upstream of or within, IMP PMID:19763086
- CHIA (chitinase A): acts upstream of or within, IEP PMID:24957336; IMP PMID:24957336
- ATERDJ3B (DNAJ heat shock family protein): acts upstream of or within, IMP PMID:19763086
- AT5G03320 (Protein kinase superfamily protein): acts upstream of or within, IMP PMID:27208222 | involved in, IBA; IEA
- PRXCA (peroxidase CA): acts upstream of or within, IMP PMID:22247251
- SD1-29 (S-domain-1 29): acts upstream of or within, IMP PMID:25729922

Genes annotated directly: involved in, IBA (17):
APK1A, ARSK1, AT1G61590, AT1G72540, AT2G07180, AT5G01020, AT5G11400, AT5G11410, AT5G25440, AT5G35580, AT5G56460, CST, Kin3, NAK, PBL1, PK1B, RIPK

Shown not to apply (1):
- CLV3 (CLAVATA3): involved in, IEP PMID:22923673

Further genes annotated to more specific terms (11):
- AT1G11960 (ERD (early-responsive to dehydration stress) family protein)
- AT3G22600 (Bifunctional inhibitor/lipid-transfer protein/seed storage 2S albumin superfamily protein)
- AT3G45430 (Concanavalin A-like lectin protein kinase family protein)
- AT5G65600 (Concanavalin A-like lectin protein kinase family protein)
- CERK1 (chitin elicitor receptor kinase 1)
- EFR (EF-TU receptor)
- FLS2
- LYK3 (protein kinase family protein / peptidoglycan-binding LysM domain-containing protein)
- PEN3
- RLP23 (receptor like protein 23)
- RLP42 (receptor like protein 42)
